Organism: Homo sapiens
Source: miEAA, miRPathDB GO Biological process mature

microRNAs (12):
- hsa-miR-155-5p
- hsa-miR-223-3p
- hsa-miR-326
- hsa-miR-22-3p
- hsa-miR-3690
- hsa-miR-422a
- hsa-miR-128-3p
- hsa-miR-378a-3p
- hsa-miR-92a-3p
- hsa-miR-335-5p
- hsa-miR-29b-3p
- hsa-miR-33a-5p

microRNA set: sterol biosynthetic process
